PUM3 (Homo sapiens): relations recorded in curated interaction databases

PUM3 interacts with AATF (BioGRID) [PMID 26344197]; ABT1 (BioGRID) [PMID 33961781]; ADARB1 (BioGRID) [PMID 33961781]; ANLN (BioGRID) [PMID 31586073]; ANOS1 (BioGRID) [PMID 33961781]; APP (BioGRID) [PMID 21244100]; AXL (IntAct/BioGRID) [PMID 35384245]; BRIX1 (IntAct/BioGRID) [PMID 26344197, 28514442, 33961781]; CALM1 (BioGRID) [PMID 15840729]; CALM2 (BioGRID) [PMID 15840729]; CALM3 (BioGRID) [PMID 15840729]; CBX6 (BioGRID) [PMID 33961781]; CBX8 (IntAct) [PMID 21282530]; CCDC137 (BioGRID) [PMID 33961781]; CCDC140 (BioGRID) [PMID 33961781]; CEBPZ (BioGRID) [PMID 26344197]; CFTR (IntAct) [PMID 36012204]; CHD3 (BioGRID) [PMID 28977666]; CHD4 (BioGRID) [PMID 28977666]; CIT (BioGRID) [PMID 31586073]; CNBP (IntAct/BioGRID) [PMID 28514442, 33961781]; CPNE4 (IntAct/BioGRID) [PMID 28514442, 33961781]; CTCF (IntAct/BioGRID) [PMID 28514442, 33961781, 34591612]; CUL3 (BioGRID) [PMID 21145461]; DCAF13 (BioGRID) [PMID 26344197].
PUM3 interacts with DCPS (BioGRID) [PMID 29478914]; DDRGK1 (BioGRID) [PMID 32807901]; DDX10 (BioGRID) [PMID 26344197]; DDX18 (BioGRID) [PMID 26344197]; DDX21 (BioGRID) [PMID 33961781]; DDX23 (BioGRID) [PMID 34079125]; DDX24 (BioGRID) [PMID 26344197]; DDX27 (BioGRID) [PMID 26344197]; DDX31 (IntAct/BioGRID) [PMID 28514442, 33961781]; DDX41 (IntAct) [PMID 25920683]; DDX52 (BioGRID) [PMID 26344197]; DDX56 (BioGRID) [PMID 26344197]; DGCR8 (IntAct/BioGRID) [PMID 28514442, 33961781]; DHX15 (BioGRID) [PMID 26344197]; DKC1 (IntAct/BioGRID) [PMID 26344197, 28514442]; DOT1L (BioGRID) [PMID 35850772]; EBNA1BP2 (IntAct/BioGRID) [PMID 26344197, 28514442, 33961781]; EED (BioGRID) [PMID 24457600]; EIF4G1 (BioGRID) [PMID 26344197]; EIF6 (BioGRID) [PMID 26344197, 34079125]; ESF1 (BioGRID) [PMID 26344197]; ESR1 (IntAct/BioGRID) [PMID 31527615]; ESR2 (BioGRID) [PMID 29509190]; ETV3 (IntAct/BioGRID) [PMID 35140242]; FANCD2 (BioGRID) [PMID 31180492].
PUM3 interacts with FAU (BioGRID) [PMID 33961781]; FBL (BioGRID) [PMID 26344197, 34079125]; FGF13 (BioGRID) [PMID 33961781]; FGF8 (IntAct/BioGRID) [PMID 28514442, 33961781]; FGFBP1 (BioGRID) [PMID 33961781]; FLT3 (IntAct/BioGRID) [PMID 35384245]; FMR1 (IntAct) [PMID 32525608]; FTSJ3 (IntAct/BioGRID) [PMID 26344197, 28514442, 33961781]; GLI4 (BioGRID) [PMID 33961781]; GNL3 (BioGRID) [PMID 26344197]; GPATCH4 (IntAct/BioGRID) [PMID 28514442, 33961781]; GTPBP4 (IntAct/BioGRID) [PMID 26344197, 28514442]; H1-1 (IntAct/BioGRID) [PMID 28514442, 33961781]; H1-2 (BioGRID) [PMID 33961781]; H1-3 (BioGRID) [PMID 33961781]; H1-4 (IntAct/BioGRID) [PMID 28514442, 33961781]; H1-5 (BioGRID) [PMID 33961781]; H1-6 (IntAct/BioGRID) [PMID 28514442, 33961781]; H1-8 (BioGRID) [PMID 33961781]; H2AC20 (BioGRID) [PMID 33961781]; H3C1 (BioGRID) [PMID 36089195]; H3C10 (BioGRID) [PMID 36089195]; H3C11 (BioGRID) [PMID 36089195]; H3C12 (BioGRID) [PMID 36089195]; H3C2 (BioGRID) [PMID 36089195].
PUM3 interacts with H3C3 (BioGRID) [PMID 36089195]; H3C4 (BioGRID) [PMID 36089195]; H3C6 (BioGRID) [PMID 36089195]; H3C7 (BioGRID) [PMID 36089195]; H3C8 (BioGRID) [PMID 36089195]; HABP4 (BioGRID) [PMID 28695742]; HBP1 (BioGRID) [PMID 29911972]; HMGN4 (BioGRID) [PMID 33961781]; HNRNPCL2 (BioGRID) [PMID 33961781]; HNRNPU (IntAct/BioGRID) [PMID 26496610]; HP1BP3 (BioGRID) [PMID 33961781]; HPS6 (IntAct/HPRD) [PMID 16169070]; IFI16 (IntAct/BioGRID) [PMID 25665578, 25693804, 31665637]; IL17B (BioGRID) [PMID 33961781]; ILF2 (IntAct/BioGRID) [PMID 26186194, 28514442, 33961781]; ILF3 (BioGRID) [PMID 29395067, 33961781]; ITGB1BP2 (IntAct/BioGRID) [PMID 23414517]; JUN (IntAct) [PMID 25609649]; KIF14 (BioGRID) [PMID 31586073]; KIF20A (BioGRID) [PMID 31586073]; KIF23 (BioGRID) [PMID 31586073]; KLF16 (IntAct/BioGRID) [PMID 35140242]; KNOP1 (IntAct/BioGRID) [PMID 28514442, 33961781]; KRR1 (BioGRID) [PMID 26344197, 33961781]; LARP7 (BioGRID) [PMID 26725010].
PUM3 interacts with LIN28A (IntAct/BioGRID) [PMID 33961781, 34816099]; LIN28B (BioGRID) [PMID 33961781]; LLPH (BioGRID) [PMID 33961781]; LMNA (BioGRID) [PMID 32344865]; LMNB1 (BioGRID) [PMID 35271311]; LYAR (BioGRID) [PMID 33961781]; MAB21L2 (IntAct/BioGRID) [PMID 30833792]; MACROH2A2 (IntAct/BioGRID) [PMID 28514442, 33961781]; MAGEB10 (IntAct/BioGRID) [PMID 28514442, 33961781]; MAGEB2 (BioGRID) [PMID 33961781]; MAK16 (IntAct/BioGRID) [PMID 28514442, 33961781]; MAST1 (IntAct/BioGRID) [PMID 32707033]; MECOM (BioGRID) [PMID 30462309]; MED23 (IntAct/BioGRID) [PMID 25281560]; MEN1 (BioGRID) [PMID 35850772]; MKI67 (IntAct/BioGRID) [PMID 26949251]; MKRN1 (BioGRID) [PMID 32460013]; MNDA (IntAct/BioGRID) [PMID 25665578]; MOV10 (BioGRID) [PMID 22658674]; MRTO4 (BioGRID) [PMID 26344197]; MTDH (IntAct/BioGRID) [PMID 34591612]; MTREX (BioGRID) [PMID 26344197]; MYBBP1A (IntAct/BioGRID) [PMID 28514442, 33961781]; MYC (BioGRID) [PMID 29467282, 35013218, 36424410]; MYCN (BioGRID) [PMID 35013218].
PUM3 interacts with NEIL1 (BioGRID) [PMID 33961781]; NHSL3 (BioGRID) [PMID 33961781]; NIFK (IntAct/BioGRID) [PMID 26186194, 26344197, 28514442, 33961781, 34079125]; NLE1 (BioGRID) [PMID 37689310]; NOC2L (BioGRID) [PMID 26344197]; NOL12 (IntAct/BioGRID) [PMID 26186194, 28514442, 33961781]; NOP2 (IntAct/BioGRID) [PMID 26344197, 28514442, 33961781]; NOP53 (IntAct/BioGRID) [PMID 26344197, 28514442, 33961781]; NOP56 (BioGRID) [PMID 26344197, 34079125]; NOP58 (BioGRID) [PMID 26344197]; NPM1 (IntAct/BioGRID) [PMID 26186194, 26496610, 28514442, 33961781, 35271311]; NPM3 (BioGRID) [PMID 33961781]; NSA2 (BioGRID) [PMID 26344197]; NTRK1 (BioGRID) [PMID 25921289]; NXF1 (BioGRID) [PMID 22658674, 29395067]; OASL (IntAct/BioGRID) [PMID 30833792, 33961781]; OBSL1 (BioGRID) [PMID 24711643]; PDCD11 (BioGRID) [PMID 33961781]; PDGFB (IntAct/BioGRID) [PMID 28514442, 33961781]; PES1 (BioGRID) [PMID 26344197]; PNMA8A (BioGRID) [PMID 33961781]; POLR1C (BioGRID) [PMID 26344197]; POLR1G (BioGRID) [PMID 34079125]; PPAN (IntAct/BioGRID) [PMID 28514442, 33961781]; PRC1 (BioGRID) [PMID 31586073].
PUM3 interacts with PRDM5 (IntAct/BioGRID) [PMID 28514442]; PRKN (BioGRID) [PMID 35509820]; PRKRA (BioGRID) [PMID 33961781]; PRR11 (IntAct/BioGRID) [PMID 26186194, 28514442]; PRRC2A (BioGRID) [PMID 29395067]; PURG (BioGRID) [PMID 33961781]; PWP1 (BioGRID) [PMID 26344197]; RAF1 (BioGRID) [PMID 36244648]; RARA (BioGRID) [PMID 26186194, 26496610, 28514442, 33961781, 35271311]; RBM19 (BioGRID) [PMID 33961781]; RBM28 (IntAct/BioGRID) [PMID 28514442, 33961781]; RBM34 (IntAct/BioGRID) [PMID 28514442, 33961781]; RBM39 (BioGRID) [PMID 28302793]; RBM4 (IntAct/BioGRID) [PMID 28514442, 33961781]; RBM4B (BioGRID) [PMID 33961781]; REXO4 (BioGRID) [PMID 26344197, 33961781]; RNF113A (BioGRID) [PMID 35819319]; RNF151 (BioGRID) [PMID 33961781]; RNF2 (BioGRID) [PMID 24457600]; RPF1 (BioGRID) [PMID 26344197]; RPF2 (BioGRID) [PMID 26344197]; RPL10 (BioGRID) [PMID 33961781]; RPL10A (IntAct/BioGRID) [PMID 28514442]; RPL11 (BioGRID) [PMID 33961781]; RPL12 (IntAct/BioGRID) [PMID 28514442, 33961781].
PUM3 interacts with RPL13 (IntAct/BioGRID) [PMID 28514442, 33961781]; RPL13A (IntAct/BioGRID) [PMID 28514442, 33961781]; RPL14 (IntAct/BioGRID) [PMID 26186194, 28514442, 33961781]; RPL15 (IntAct/BioGRID) [PMID 28514442, 33961781]; RPL17 (BioGRID) [PMID 33961781]; RPL18 (IntAct/BioGRID) [PMID 28514442, 33961781]; RPL18A (IntAct/BioGRID) [PMID 28514442, 33961781]; RPL23A (IntAct/BioGRID) [PMID 28514442, 33961781]; RPL26 (BioGRID) [PMID 33961781]; RPL26L1 (IntAct/BioGRID) [PMID 28514442, 33961781]; RPL27 (IntAct/BioGRID) [PMID 28514442]; RPL28 (IntAct/BioGRID) [PMID 28514442, 33961781]; RPL3 (IntAct/BioGRID) [PMID 28514442, 33961781]; RPL30 (IntAct/BioGRID) [PMID 28514442, 33961781]; RPL31 (BioGRID) [PMID 34079125]; RPL32 (IntAct/BioGRID) [PMID 28514442, 33961781]; RPL34 (BioGRID) [PMID 33961781]; RPL35 (BioGRID) [PMID 33961781]; RPL35A (IntAct/BioGRID) [PMID 28514442]; RPL36 (IntAct/BioGRID) [PMID 28514442, 33961781]; RPL37A (IntAct/BioGRID) [PMID 28514442, 33961781]; RPL4 (IntAct/BioGRID) [PMID 28514442, 33961781]; RPL5 (IntAct/BioGRID) [PMID 28514442, 33961781]; RPL7A (IntAct/BioGRID) [PMID 28514442, 33961781]; RPL7L1 (IntAct/BioGRID) [PMID 28514442, 33961781].
PUM3 interacts with RPL8 (IntAct/BioGRID) [PMID 26186194, 28514442, 33961781]; RPLP0 (BioGRID) [PMID 33961781]; RPS14 (IntAct/BioGRID) [PMID 28514442, 33961781]; RPS24 (BioGRID) [PMID 34079125]; RPS3A (IntAct/BioGRID) [PMID 28514442, 33961781]; RPS6 (IntAct/BioGRID) [PMID 28514442, 29568061, 33961781, 34079125]; RPS8 (IntAct/BioGRID) [PMID 26186194, 28514442, 33961781]; RRP1B (IntAct) [PMID 20926688]; RRP8 (IntAct/BioGRID) [PMID 28514442, 33961781]; RRP9 (IntAct/BioGRID) [PMID 26344197, 28514442, 33961781]; RRS1 (IntAct/BioGRID) [PMID 26344197, 28514442, 33961781]; RSL1D1 (IntAct/BioGRID) [PMID 28514442, 33961781]; SERBP1 (BioGRID) [PMID 28695742]; SHMT2 (BioGRID) [PMID 22658674]; SIRT6 (BioGRID) [PMID 34244565]; SIRT7 (BioGRID) [PMID 22586326]; SMURF1 (BioGRID) [PMID 34662580]; SNIP1 (BioGRID) [PMID 30404004]; SOX2 (IntAct/BioGRID) [PMID 35140242]; SRP14 (BioGRID) [PMID 33961781]; SRP68 (IntAct/BioGRID) [PMID 28514442, 33961781, 35271311]; SRPK1 (IntAct/BioGRID) [PMID 32707033]; SRPK2 (IntAct/BioGRID) [PMID 32707033, 33961781]; SRPK3 (IntAct/BioGRID) [PMID 32707033, 33961781]; SRSF1 (BioGRID) [PMID 33961781].
PUM3 interacts with SRSF3 (BioGRID) [PMID 33961781]; SRSF5 (BioGRID) [PMID 33961781]; SRSF6 (BioGRID) [PMID 33961781]; STAU1 (IntAct/BioGRID) [PMID 28514442, 29395067, 30948266, 33961781]; SURF6 (IntAct/BioGRID) [PMID 28514442, 33961781]; TBL3 (BioGRID) [PMID 26344197]; TENT4B (IntAct/BioGRID) [PMID 28514442, 33961781]; THAP7 (IntAct/BioGRID) [PMID 26186194, 28514442]; TLX2 (IntAct/BioGRID) [PMID 35140242]; TOMM70 (IntAct) [PMID 36217030]; TRIM28 (BioGRID) [PMID 29955894]; TRIM67 (BioGRID) [PMID 36215168]; UTP14A (BioGRID) [PMID 26344197]; UTP23 (BioGRID) [PMID 33961781]; WDR36 (BioGRID) [PMID 26344197]; WDR46 (BioGRID) [PMID 26344197, 28514442, 33961781]; ZBTB24 (IntAct/BioGRID) [PMID 28514442]; ZBTB47 (BioGRID) [PMID 33961781]; ZC3H10 (BioGRID) [PMID 33961781]; ZC3H18 (BioGRID) [PMID 29298432]; ZC3H3 (IntAct/BioGRID) [PMID 26186194, 28514442, 33961781]; ZC3HAV1 (IntAct/BioGRID) [PMID 28514442, 29395067, 33961781]; ZCCHC7 (IntAct/BioGRID) [PMID 28514442, 33961781]; ZFP62 (IntAct/BioGRID) [PMID 28514442, 33961781]; ZNF2 (IntAct/BioGRID) [PMID 28514442, 33961781].
PUM3 interacts with ZNF330 (BioGRID) [PMID 34079125]; ZNF346 (BioGRID) [PMID 33961781]; ZNF48 (BioGRID) [PMID 33961781]; ZNF668 (BioGRID) [PMID 33961781]; ZNF71 (IntAct/BioGRID) [PMID 28514442, 33961781].